ACTN2
Homo sapiens, miEAA, NPInter mature

microRNAs (13):
- hsa-miR-137-3p
- hsa-miR-191-3p
- hsa-miR-3119
- hsa-miR-3128
- hsa-miR-3133
- hsa-miR-3183
- hsa-miR-4251
- hsa-miR-4275
- hsa-miR-548u
- hsa-miR-548x-3p
- hsa-miR-877-3p
- hsa-miR-9-3p
- hsa-miR-93-3p
